# hsa-miR-4694-3p

Organism: Homo sapiens
Source: Harmonizome dataset TargetScan Predicted Nonconserved microRNA Targets
Set type: microRNA
Association: target gene-microRNA associations predicted using nonconserved miRNA seed sequences
Measurement: association by computational motif search

Genes (655):
WASHC5, LRP12, ANKRD20A1, ANKRD20A4P, SLC30A5, ZDHHC23, CCDC179, TRIM52, GMNC, C1S, ZFAND1, ANKRD20A2P, DCUN1D3, CDH20, DOCK7, SPOCK3, RWDD2A, SYBU, SEC23A, MSR1, CASP3, GPR161, PSMC4, SLC25A16, CIMIP6,
ANKRD20A3P, CCDC169, TRMT9B, KNOP1, TECRL, ZNF816-ZNF321P, CMTM6, IFIT1B, F3, TMEM150A, LYZL2, CC2D2B, HSD17B13, ANXA5, SPICE1, TM2D3, CFAP206, ABCB5, FUT8, BCAR1, ACVR2A, KLC1, SS18L1, GTPBP10, SELENOP,
SDE2, WFDC8, PRKAA1, TIMM8A, VASH2, GABRB1, TASL, FCHO2, ARSJ, NEUROD1, SLC13A3, RGS18, CDC42, DET1, CD80, ASPN, SYF2, ABCC4, CEP162, HINT3, RBBP9, PHACTR2, FRK, MOB3B, HOXA4,
CFI, TOR1AIP2, POP4, DUSP18, ZIC3, EDRF1, HOXA1, FKRP, ATF2, POLH, STXBP5L, ZNF441, CCR5, GABRA5, SHROOM4, PRPF38B, PLBD2, ADH7, BRWD3, MGLL, CYCS, ZBTB24, CENPM, EXOC5, CNDP1,
CCNE1, KCNIP4, METTL25, SNX18, DIPK2A, SGPP1, PRXL2C, TGIF1, CLDN16, MBL2, SRP19, CEP20, ANKRD37, MLLT10, TMEM14A, GNG4, ZMYM5, IFNE, LIN9, DLG1, PTAFR, ANKEF1, NEK4, MAGEB16, TBPL1,
GALR1, TAF1, NIN, VPS13A, ALOX5, ACBD7, SCLT1, POGLUT3, POFUT1, COMMD6, STEEP1, ZBED5, ADAMTS18, UBE2D2, PFKFB2, ZNF546, CPS1, RORB, ABCC9, ZNF230, FAS, DOCK4, ATP6V1D, ZBTB10, SFRP2,
COX7C, MARCHF9, STIM2, NEIL3, ATP9A, DOP1A, ZBTB6, ZNF12, YWHAH, SOX1, SCD5, RAPGEF2, CDKN2A, PRSS35, OOSP2, ITPR1, C1orf141, RGS20, ATF1, ISY1, ENOX2, HJV, GEM, HDDC2, LATS2,
DUS4L, SYCP2L, PCDHGA11, SLC35B3, COMMD3, CANX, CREM, ARL15, OLAH, LSS, XIAP, IGSF11, RS1, PPP2R2B, MFSD1, SLC12A2, GIMAP8, IFT52, NRBF2, POLR2H, CYB5B, ZC2HC1A, VSX2, C4orf17, KRTAP4-4,
NDUFAF7, ST8SIA5, IL5RA, VEPH1, PLEKHO2, UBE2Z, ANKFY1, USP36, SELENOF, RGS5, COL21A1, NFYC, SHOC2, DAZL, C8orf34, ODF2L, TUBA1C, TP63, TM4SF18, FBXO25, ZNF597, CPNE4, SOCS4, FRMD4B, UBIAD1,
SLC6A20, SBF2, ZNF800, THBS1, POLDIP3, PTPRS, SERPINB4, ZFP42, CTNNA2, APP, VEGFD, SEMA3C, CAPS2, SOX30, ADGRL3, ZNF567, DCK, PCDHB11, TEX56P, WDR33, SCFD2, STXBP5, TMEM128, NUDT4, NUTM2D,
PRP4K, CACNG2, PSMC2, SGO1, MDFIC, TEX12, JMJD6, LRRC17, SEC62, LDB2, MUC7, FAM53C, COL14A1, SYT4, C22orf39, CD1C, MAGEB18, C9orf72, CDRT4, RAB29, VPS53, LRIT2, ESYT3, LBR, DBR1,
CCSAP, SLCO4C1, MAP2K6, ZNF552, ARL13A, AGGF1, DEDD, CAP2, PALM2AKAP2, CDR2, CHIC1, ALDH1B1, NARS1, IFIT2, MTAP, UNC13C, PKHD1L1, GLRB, UBE2Q2, ARB2A, CEP85, HSDL2, P2RY6, TMEM260, ZNF136,
MYNN, CFAP97, RBMS3, FOXD4L6, PDK2, MMP7, RNF187, CYP2C8, FAM204A, SEC63, PLEKHA5, SCGB2A1, TMEM182, FOXD4L3, SDHD, TMOD2, MTR, TAFA5, KDM4C, TUBGCP3, NUFIP1, TUT7, KCMF1, KIF5C, SRSF12,
CAMTA1, TMED2, TTR, SCN2A, CTR9, USP43, HOPX, TNC, CHST9, PTGR2, CKS1B, TRPC5, BZW1, UFL1, DISC1, CASD1, CENPBD1P, RALYL, THAP9, STX17, CPSF6, KHSRP, RAD1, SNX16, IL17A,
SLC10A2, ZNF124, VKORC1L1, CAMK2N1, BID, MSMO1, RBMXL3, NUP62, EYA4, MGME1, ERRFI1, ZBBX, GCH1, IFNW1, CISD1, SRSF1, PTBP3, AGTR2, VPS45, CPN2, CCDC88C, RAB3D, OSTM1, NTRK2, SMARCA1,
LIX1, SYT14, CAPRIN1, RASGRP3, SRBD1, SEZ6L, ISYNA1, PLAAT5, BTBD1, STAC, FAM153B, ATG2B, IQCH, ZBTB21, TPD52L1, TRHDE, SCEL, CLVS1, ITGA1, PLOD2, ATP5MC3, RDH10, JCHAIN, JKAMP, NUFIP2,
CHAF1B, PTK2, CYP3A43, INPP4B, SHOX, NXT2, SMCO1, FGF14, ATP5F1A, ARHGEF12, CMTM2, PARP14, IBA57, NBEAL1, FGD4, ADAM10, SLC43A2, NRCAM, MAGEB10, GATA3, MROH5, TC2N, SLAIN1, CASP8AP2, SAMSN1,
SCN11A, FBXO22, SMARCA2, ELL2, ATP11AUN, C5orf47, LEPROT, LANCL1, CLEC16A, ATP2B4, RFWD3, ANXA1, RBM8A, BRWD1, SIX5, CYSTM1, ASIC2, SMIM15, GYG2, MED4, KDM2B, RAB3GAP1, CCDC62, PAIP2B, ZNF555,
CXCL6, SMNDC1, ACTR10, YIPF6, LIMS1, DOCK3, STOX2, OXTR, IQCJ, USP38, SDR42E1, TRAPPC6B, PRNP, TWSG1, KCNJ3, CMPK1, PARD3B, BANK1, IDI2, EXPH5, SNU13, WIPF3, FAM218A, VPS8, AUTS2,
TET2, COL25A1, CLEC2D, MAP3K1, C12orf75, AQP4, ZFP69B, CCNT2, RUNX2, ALDH8A1, DERL2, PSG8, GIGYF2, PGM5, GLT6D1, SULT2A1, B3GALT2, FGA, IMMT, TRAPPC3, ENDOV, RPGR, PDHX, TMEM47, SRPK1,
MFSD8, F2R, DCP2, SLC18B1, IL6ST, F11, TMCC3, CTDSPL2, AACS, ZNF682, CYP24A1, PDCD2, SNRK, TMEM215, ABCD2, SOHLH1, SUPT7L, UGT3A1, COG5, STAG1, NUP98, RSAD2, NAIP, CCDC122, PIAS3,
MAGEA11, DENND2C, ERAP1, SEC11C, COA7, CPLANE1, INMT, KAT2B, ALDH7A1, GAPVD1, ZNF814, UPP2, PLEKHF2, GNL3L, IRAK3, ACVR1C, IBTK, FRAS1, ZNF587B, CFLAR, BPI, NIPSNAP3A, CFAP61, DOP1B, CHRNA5,
NF1, HAS1, EMCN, CSRNP1, ARF6, ENTPD7, UBE2V1, FAM151B, ITSN2, MFAP1, HLTF, CDKN1B, PHKG2, ARFGEF3, MAGEA12, SIRT1, ANKRD13A, NPRL2, SLC2A2, SETBP1, MAGEA6, C9orf43, FZD2, LRRC27, INIP,
ZNHIT6, MARCHF8, TNKS, SIKE1, SHCBP1, PEDS1-UBE2V1, IFT74, MAGEA3, NT5E, CLINT1, RBMXL2, TOMM20, ALG2, C1QL3, PABPC5, ZNF658, ZNF22, AFDN, TMEM97, RRAGD, CDH23, RIMOC1, FBXO47, FRMD7, TCEAL4,
ZFYVE26, MAN1A2, MESD, MTX3, FYB1, RAB11FIP2, FAM162A, AMDHD1, KCNJ5-AS1, RAB6C, TBL1XR1, NUP205, OR51E1, SMR3B, ZNF382, ZNF35, COL1A2, TMF1, SEC14L5, SKIL, CAPZA2, GSTCD, CEP43, SLC2A12, TTI2,
VANGL1, KRTAP4-11, ARHGEF9, TAF9B, FGB, LUZP2, TNFAIP8, SP4, DIAPH2, NDUFAF5, SLC19A3, DVL3, HNMT, NMNAT3, SEPTIN3, MAGEA5P, LOC100533997, PSMF1, RBSN, DCAF17, COG6, NR2E3, TPRG1L, GPATCH2L, SLC25A53,
SIAE, MITF, CCPG1, PGAP4, MAGEA2B

Link: http://www.targetscan.org/cgi-bin/targetscan/vert_70/targetscan.cgi?mirg=hsa-miR-4694-3p
